Organism: Xenopus tropicalis
Source: Gene Ontology annotations
Aspect: biological process
Evidence codes: IBA biological aspect of ancestor

Genes annotated directly (1):
- nup98 (nucleoporin 98): involved in, IBA

Further genes annotated to more specific terms (3):
- terb1 (telomere repeat binding bouquet formation protein 1)
- majin (membrane anchored junction protein)
- terb2 (telomere repeat binding bouquet formation protein 2)

GO term: telomere tethering at nuclear periphery
The process in which a telomere is maintained in a specific location at the nuclear periphery.
Identifier: GO:0034398
Parent terms: is a telomere localization
Child terms with annotated genes: meiotic telomere tethering at nuclear periphery (3)
